Set: endodeoxyribonuclease activity (GO:0004520)
Species: Saccharomyces cerevisiae
Database: YeastEnrichr library GO Molecular Function 2018
Set type: genes annotated to a Gene Ontology molecular function

Genes (22):
CCE1, DIN7, DMC1, DNA2, EXO1, MKT1, MMS4, MRE11, MRS1, MUS81, NUC1, RAD1, RAD10, RAD2, RAD27, RAD50, RAD51, RAD57, SAE2, SPO11, TRM2, YEN1
